# MP_ABNORMAL_POSTERIOR_SEMICIRCULAR_CANAL_MORPHOLOGY

Organism: Mus musculus
Source: MSigDB 2026.2.Mm, Mammalian Phenotype Ontology

any structural anomaly of the posterior segment of the long bony tube of the labyrinth that is involved in the sense of balance

Members (20):
Chd7, Dlx5, Efnb2, Eya1, Fgf10, Fgf3, Foxi1, Gbx2, H13, Hmx3, Hoxa1, Igf1r, Jag1, Lrig3, Ntn1, Psph, Shh, Slc25a13, Tbx1, Zeb1

Exact source: MP:0002858
